protein metabolic process
Rattus norvegicus, Gene Ontology annotations

The chemical reactions and pathways involving a protein. Includes protein modification.

Identifier: GO:0019538
Synonyms: cellular protein metabolic process; cellular protein metabolism; protein metabolic process and modification; protein metabolism; protein metabolism and modification
Parent terms: is a macromolecule metabolic process; is a primary metabolic process
Child terms with annotated genes: translation (629); proteolysis (579); Notch receptor processing (11); glycoprotein metabolic process (324); hemoglobin metabolic process (14); protein repair (6); protein catabolic process (884); protein modification process (935); lipoprotein metabolic process (54); amyloid precursor protein metabolic process (23); rhodopsin metabolic process (1); prosthetic group metabolic process (6); protein maturation (565); protein biosynthetic process (629); insulin metabolic process (23); cytochrome metabolic process (2); amyloid fibril formation (24)
Aspect: biological process
Further genes annotated only to more specific terms: 3103
Evidence codes: ISS sequence or structural similarity

Genes annotated directly (1):
- Numbl (NUMB-like, endocytic adaptor protein): involved in, ISS
